negative regulation of T cell cytokine production
Rattus norvegicus, Gene Ontology annotations

Any process that stops, prevents, or reduces the frequency, rate, or extent of T cell cytokine production.

Identifier: GO:0002725
Synonyms: down regulation of T cell cytokine production; down-regulation of T cell cytokine production; downregulation of T cell cytokine production; negative regulation of T lymphocyte cytokine production; negative regulation of T-cell cytokine production; negative regulation of T-lymphocyte cytokine production
Parent terms: is a negative regulation of T cell mediated immunity; is a negative regulation of cytokine production involved in immune response; is a regulation of T cell cytokine production
Regulates: negatively regulates T cell cytokine production
Child terms with annotated genes: negative regulation of T-helper 2 cell cytokine production (3)
Aspect: biological process
Evidence codes: IEA electronic annotation; ISO sequence orthology

Genes annotated directly (2):
- Slamf1 (signaling lymphocytic activation molecule family member 1): involved in, IEA; ISO
- Vsir (V-set immunoregulatory receptor): acts upstream of or within, ISO

Genes annotated directly: involved in, ISO (6):
- Foxp3 (forkhead box P3)
- Hfe (homeostatic iron regulator)
- Lilrb4 (leukocyte immunoglobulin like receptor B4)
- RT1-CE5 (RT1 class I, locus CE5)
- Smad7 (SMAD family member 7)
- Xcl1 (X-C motif chemokine ligand 1)

Further genes annotated to more specific terms (3):
Arg1 Ifnb1 Tbx21
